# D-lactate dehydrogenase (cytochrome) activity

Organism: Danio rerio
Source: Gene Ontology annotations
Aspect: molecular function
Evidence codes: IBA biological aspect of ancestor

Catalysis of the reaction: (R)-lactate + 2 [Fe(III)cytochrome c] = 2 [Fe(II)cytochrome c] + 2 H+ + pyruvate.

Genes annotated directly (1):
- ldhd (lactate dehydrogenase D): enables, IBA

Identifier: GO:0004458
Synonyms: (R)-lactate:ferricytochrome-c 2-oxidoreductase activity
Parent terms: is a oxidoreductase activity, acting on the CH-OH group of donors, cytochrome as acceptor; is a D-lactate dehydrogenase activity
